Human rhinovirus A23 2C (P2-C)
Homo sapiens, Enrichr library Virus-Host PPI P-HIPSTer 2020

Set type: human proteins that interact, or are predicted to interact, with a virus or viral protein
Resource: http://phipster.org/

Genes (22):
ATAD3A, ATM, BCS1L, BRCA1, EP300, FIGNL1, GRB2, H2BC21, PSMC1, PSMC2, PSMC4, RAD23B, SRC, STAT1, STAT3, TAP2, TERF1, TERF2, TK1, UBC, VCP, VLDLR
